GO term: positive regulation of lipid storage
Species: Macaca mulatta
Database: Gene Ontology annotations
Description: Any process that increases the rate, frequency or extent of lipid storage. Lipid storage is the accumulation and maintenance in cells or tissues of lipids, compounds soluble in organic solvents but insoluble or sparingly soluble in aqueous solvents. Lipid reserves can be accumulated during early developmental stages for mobilization and utilization at later stages of development.
Identifier: GO:0010884
Parent terms: is a regulation of lipid storage; is a positive regulation of cellular process; is a positive regulation of lipid localization
Regulates: positively regulates lipid storage
Child terms with annotated genes: positive regulation of cholesterol storage (7); positive regulation of triglyceride storage (3)
Aspect: biological process
Evidence codes: IEA electronic annotation

Genes annotated directly: involved in, IEA (8):
- ACACB (acetyl-CoA carboxylase beta)
- APOB (apolipoprotein B)
- C3 (complement C3)
- HILPDA (hypoxia inducible lipid droplet associated)
- IKBKE (inhibitor of nuclear factor kappa B kinase subunit epsilon)
- LOC717517 (group 10 secretory phospholipase A2)
- TAOK3 (TAO kinase 3)
- ZC3H12A (zinc finger CCCH-type containing 12A)

Further genes annotated to more specific terms (9):
- CD36 (CD36 molecule)
- EHD1 (EH domain containing 1)
- LOC712661 (perilipin-2)
- LPL (lipoprotein lipase)
- MSR1 (macrophage scavenger receptor 1)
- PLIN3 (perilipin 3)
- PLIN5 (perilipin 5)
- SCARB1 (scavenger receptor class B member 1)
- SREBF2 (sterol regulatory element binding transcription factor 2)
